STMN3
Homo sapiens, miEAA, NPInter mature

microRNAs (9):
- hsa-miR-4325
- hsa-miR-106b-3p
- hsa-miR-939-5p
- hsa-miR-3191-3p
- hsa-miR-3200-3p
- hsa-miR-532-3p
- hsa-miR-92a-2-5p
- hsa-miR-1275
- hsa-miR-3199
